ATOH8 (atonal bHLH transcription factor 8)
Homo sapiens, ChEA3 tissue library, prostate

Content: genes co-expressed with the factor in samples of this tissue

Co-expressed genes (300):
DIRC3, ZNF853, SMAD7, NACAD, RTEL1P1, FGD5, GAL3ST4, FBXL7, ABTB1, ARHGEF3, PPM1M, PRSS50, CRACDL, SYTL3, PIGZ, CTSE, PDGFRA, EPAS1, KCNAB1, PLXND1, ZBTB47, HAAO, CPAMD8, FAM149A, DES,
IQSEC1, ST3GAL5, ABLIM2, NRROS, DOK7, EBF4, CACNA2D3, CD8B, CYTL1, PKDCC, MRAS, ZFP36L2, UBA7, GLI2, NOP53, EN1, HTRA3, ZAP70, STIMATE-MUSTN1, HEPH, LIX1, SEMA5B, LYPD6B, ALDH1L1, SPINK2,
CYP27A1, TLR7, CTDSP1, ILDR1, FBLN2, AC012358.4, S100Z, DYSF, GPBAR1, CDO1, REG4, ADRA2C, PDE7B, AMT, NCK2, ITGA9, VILL, LEF1, DPT, ROR2, ENPEP, SPON1, CRHBP, CSF1R, ADCY5,
NDNF, PRSS42P, CD244, ANGPTL2, DOCK2, SAMD11, STAB1, PDCD1, SAP30L, RTP4, LY86, BFSP2, RCAN2, COL23A1, C1GALT1C1L, CD200R1, SLC40A1, RP5-874C20.7, GZMK, CD34, DKK2, SATB1, EVC2, RP11-397E7.4, ID3,
SEMA4C, IL17RD, RNF175, STK32B, CNRIP1, ECRG4, CCR1, SOD3, FAM107A, SLC6A1, CR1L, LIMS2, GYPE, XCL2, EPHB1, CLU, CHI3L1, CCDC69, CD8A, CHST13, DMPK, RP5-966M1.6, FAM3D, FGFBP2, RAI2,
ARHGAP30, HCLS1, TOX, CTF1, FZD7, TMEM150C, VIT, ABCG2, TNRC18P1, HPGDS, GP9, RP11-302B13.1, RP11-168A11.4, CRMP1, ADHFE1, DOK1, CX3CR1, ADPRH, KDR, RASL11B, GZMA, NMNAT3, PLSCR4, CYS1, PRSS44P,
BTLA, CAPN10, CDK15, BASP1, COL6A4P2, CHRD, LARGE1, PDE1A, ZFAND2B, EMILIN1, GFRA2, CACNA2D2, PROK2, PDGFRL, PCDH10, TMEM176B, GIMAP5, SDC2, NAT8B, LINC02572, AC009014.3, INPP5D, BOC, SEMA3B, RTP5,
HDAC4, ARHGEF37, EPHB6, VIPR2, FAXDC2, TMEM255A, CD86, NPR1, KCNK3, NRP2, CTC-575D19.1, PDCL3P4, JAZF1, CALCA, FGFR1, CD8B2, ANKDD1B, GNLY, PITX2, PILRA, GPR171, EFHD1, NISCH, MGARP, RP11-434D12.1,
KCNIP1, PLB1, RFTN1, MTMR14, WIPF1, DAAM2, PDGFRB, CYP4F22, LAMA2, SIGLEC1, TCF7L1, TMEM131L, AC110615.1, KCNIP3, IHH, C4orf50, ASAP3, KCNT1, ENPP6, PCDH18, GAP43, FBXL5, PHYHIP, PSCA, GAPT,
TRANK1, PID1, CTD-2139B15.1, CWH43, SIX2, PPP1R12C, EDNRA, LGR6, CACNA1H, ADAM33, MASP1, GIMAP6, OBSL1, UGT3A2, UROC1, GFRA3, TIGIT, SPEG, PCDHGC3, CBX7, LMCD1, JAM3, CYBRD1, SLC10A4, KCTD7,
FGFR3, MATN2, PKD2, SLIT3, ID2, NAGK, ATP13A4, GDF7, IGKV2D-28, HSD11B1, ZSCAN18, RP11-115L11.1, MAP6D1, CIB4, MSANTD1, B3GNT9, POPDC2, RRH, PTH1R, SPARCL1, RARRES2, EVA1C, IL17RC, AOC3, SLC39A2,
ID1, ISL1, SBSPON, ADD1, TNFSF12, CIDEC, PDZRN3, CPQ, ELMOD3, PPP1R16B, WDR86, NXPH3, ZBTB12BP, RP11-379F4.1, ROPN1L, CTTNBP2, C14orf132, TLE4, OXER1, C7, DRC1, TRO, PCOLCE2, ITGB5, ARHGAP25
